Factor: top-2 (DNA topoisomerase 2 top-2)
Species: Caenorhabditis elegans
Database: ChIP-Atlas target genes
Method: ChIP-seq peaks within 1 kb of the transcription start site, averaged over public experiments; at most 1,000 genes are listed

Genes ranked by mean peak score (1000):
klp-6 phf-34 sucl-1 ints-8 mgrn-1 vang-1 gcy-33 cpr-9 rpm-1 dhhc-9 B0284.3 prx-1 set-20 nol-10 pcyt-2.1 eor-2 iff-2 F54C9.14 ins-13 apa-2 rpms-1 unc-37 met-1 C43E11.12 cec-1
gmeb-1 cec-5 aps-2 tim-1 swsn-7 snrp-40.1 Y75B8A.23 F08G12.3 F53A2.9 ceh-74 zip-1 dpy-27 lmp-1 rgs-1 serp-1.1 rsd-3 C35D10.12 pqn-87 nlp-4 F59C6.18 srz-42 H12I19.115 gst-27 gst-26 malt-1
ceh-38 apd-3 hmp-1 thk-1 rad-51 dnj-5 ZK1248.17 H41C03.3 C09E7.4 C04A11.5 let-70 klc-1 atg-7 ztf-9 F35H12.1 madd-3 trd-1 F43G6.8 sdc-2 ZK287.7 Y59A8B.24 twf-2 unc-112 dpy-22 cmtr-1
trap-3 sec-61.B pfn-2 ZC13.1 fbxa-83 F46H5.4 F17E5.2 rga-8 hst-6 fahd-1 ZK688.5 nfya-1 lsd-1 C02B8.6 hrpf-1 gpc-2 dnbp-1 exos-3 Y57G11C.5 nphp-4 F22F1.3 pcrg-1 E04F6.6 ife-4 bet-1
fubl-3 ubxn-3 sec-15 C28G1.2 rbr-2 C06A6.2 npr-23 col-181 C02B8.7 lin-49 Y54F10BM.9 tasp-1 rnf-113 K01G5.10 sms-2 madf-9 scpl-3 ppk-2 casc-3 tag-340 pqn-51 nhl-2 K11D12.14 glit-1 dnj-14
inx-12 top-2 npp-3 epac-1 ppm-1.A sta-1 spds-1 unc-97 lrk-1 sos-1 rab-5 nmat-2 T13C5.6 C14F11.7 Y46G5A.47 Y46G5A.18 pghm-1 C26B9.6 K01A2.10 jtr-1 Y77E11A.7 K10B4.3 C24H10.2 pqn-21 cye-1
Y97E10AR.1 mpk-2 atf-6 mrpl-37 lin-38 hmg-11 clec-140 T05A7.6 kin-29 eat-6 aakg-5 F46H5.2 acs-13 C35E7.6 R13A5.7 ceh-20 rsu-1 F13C5.2 taf-5 F30F8.5 lgl-1 imp-2 enpl-1 adm-2 trap-2
ile-2 pkhm-2 rgef-1 sek-4 jkk-1 dhhc-1 clec-10 maph-1.1 F40B5.2 fzr-1 uggt-1 gly-12 taf-12 unc-11 tag-325 wdr-54 epg-7 let-60 zhp-3 rfgp-1 C18B2.4 hrpr-1 C14A11.9 aex-3 anc-1
T28D9.11 T28D9.1 Y38F2AR.12 rund-1 vha-15 2L52.1 coel-1 usp-4 mom-4 F28C10.3 gldi-2 wts-1 T20F10.2 cnx-1 mau-2 mlk-1 rmd-2 ucr-2.1 nmat-1 vps-25 wdr-31 unc-26 ZK792.12 nduf-2.2 dlc-1
pole-3 wdr-23 rpl-34 ppm-1.H unc-33 tsg-101 Y18D10A.4 Y105C5A.1 vha-3 vha-11 Y38F2AL.12 sax-2 bet-2 gpa-7 arr-1 ife-3 B0348.10 Y42H9AR.4 W05B5.1 ZC455.1 C27C12.4 C27C12.1 cls-3 pdk-1 nhr-49
vha-12 F56F10.1 egg-5 rab-10 plrg-1 knl-2 sfxn-1.2 lir-3 rpl-14 cnnm-2 R04E5.9 Y37F4.7 sys-1 vps-32.1 icd-1 C56C10.7 Y4C6B.3 T28B8.1 mans-3 B0272.3 lin-66 F41H10.3 smg-8 Y43F8C.3 K04B12.2
sop-2 srd-43 memo-1 syd-2 ZK1010.10 T01C8.2 nhr-64 Y42H9AR.1 cnt-1 set-15 W05H9.4 nipa-1 pab-2 K09E9.4 rps-10 tmem-39 mdt-1.2 tag-30 saeg-2 let-92 ech-2 stau-1 sec-22 pfn-1 rbf-1
Y119C1B.10 D1007.15 klp-7 unc-84 aha-1 C25A1.15 vps-45 F32D8.12 F32D8.11 Y62E10A.3 hmg-1.2 W02B3.3 ets-5 K11D2.4 sur-5 crt-1 unc-63 snr-4 erd-2.1 rpl-10a ppk-1 algn-5 Y71F9AL.9 Y45G5AM.9 F31E8.4
toe-4 sec-16A.2 spc-1 mrck-1 rps-27 picd-1 rfs-1 fbxl-1 F38B7.3 F38B7.17 yop-1 snr-7 rab-6.1 Y71F9B.6 lido-7 cnk-1 Y105C5A.1272 Y105C5A.1268 daf-19 F55A11.6 rpl-11.2 tub-2 scm-1 Y71G12A.5 stn-1
T08G5.3 immt-1 cey-1 melo-1 selt-1.1 lin-40 hmg-6 vha-8 C37C3.9 C37C3.2 C37C3.18 C17H12.2 Y80D4G.2 ceh-39 T26C11.9 cbpl-1 mdt-26 jmjc-1 T28F2.2 C09G9.1 pat-4 rps-13 nfx-1 puf-9 atat-2
alh-10 suca-1 rfc-4 eef-1A.1 F19B6.1 sld-2 larp-5 sor-3 unc-116 daf-1 akt-2 wshc-2 F28H6.4 M02F4.2 swsn-4 spo-11 dhs-25 D1005.4 D1005.10 set-4 ppm-2 xbx-6 ift-43 fut-3 maco-1
F22D3.4 mak-2 sdha-1 hrg-1 cct-7 T10B5.4 atfs-1 dct-11 E01G4.3 W09C5.12 pals-22 nhr-280 atgp-1 C29F9.2 nlp-56 C03A3.1 T23F11.2 acy-1 C37H5.13 sre-23 gpb-2 clu-1 prp-40 vha-1 sqv-3
lin-8 arp-11 txbp-3 vtip-1 mkk-4 hsp-12.3 F38E11.9 spat-2 nra-3 W05H12.4 C01A2.1 rabr-1 lact-7 dmd-5 dip-2 ctg-1 D2096.7 sym-3 mog-4 K02F3.2 C36E6.2 W01C8.5 R11.4 srh-89 F25E5.1
Y41E3.7 myrf-2 acs-2 F10D7.5 tra-3 dld-1 nspg-9 ugtp-1 sma-2 sup-17 F42A9.11 ZK154.4 drap-1 aagr-3 vab-10 zip-2 tbc-18 rps-3 sna-3 unc-80 tbc-8 T14G11.1 C05G5.7 trf-2 pqn-39
tag-294 ekl-5 eef-1A.2 W02C12.2 nsun-1 hsp-3 C15H9.5 F47B8.3 gly-11 C05C10.2 xnd-1 madf-11 wdr-37 K04G11.1 C44C1.1 C15H9.9 cdka-1 abts-1 C26H9A.3 par-5 M117.3 hrpk-1 lmd-2 Y119C1A.1 mrps-28
gpr-158 spr-1 snap-1 cutl-28 C33A12.4 C33A12.3 C18B12.4 nfki-1 nhr-10 aqp-9 T22C1.11 F53C11.5 F13C5.1 ptl-1 T27A3.8 tpi-1 num-1 nhr-256 lin-25 F40E3.3 rgs-6 cdk-7 aakb-1 tram-1 C24F3.2
tofu-1 rsbp-1 egl-30 T06D10.8 F52D2.7 C53H9.4 ran-1 dkc-1 cgh-1 C29F7.3 pdi-6 lin-15B xrep-4 cey-2 bir-1 unc-57 cal-5 pqn-15 gcy-35 hint-3 gsy-1 chc-1 Y54F10AR.1 oct-2 T02E1.2
B0303.7 ntl-2.1 acdh-11 B0286.1 zfp-3 tre-1 dad-1 mtm-5 Y34B4A.7 sur-6 trpp-9 lsy-2 mig-38 F40F11.3 sax-7 ttc-4 cdc-14 C17G10.13 C17G10.1 sav-1 paqr-2 unc-14 panl-3 arl-5 mpz-1
sec-61.A rps-18 ppat-1 ent-2 otub-2 T28D6.5 sng-1 jhdm-1 snt-4 nhr-32 mif-4 ipla-6 K02E2.11 C53D6.6 cTel55X.1 dab-1 M02E1.3 rpl-35 daf-14 cmk-1 kcc-2 gap-3 pqn-59 twk-5 fbxl-4
dpy-23 klp-13 pir-2 hlh-33 hyl-2 lido-13 F56C9.10 F13E6.1 egl-21 F39C12.1 eelo-2 pkc-3 nurf-1 kbp-3 dnj-20 F37F2.2 pat-6 tat-5 cnb-1 F55C10.5 T14B4.8 cla-1 unc-43 M60.6 rab-6.2
F02E9.5 mrp-2 ZC443.3 ZC443.2 nhr-47 nhr-35 dnj-19 Y57G11C.8 mbk-1 lgc-46 dhhc-3 atg-18 pan-1 set-16 lsm-6 drr-2 crn-7 F09G8.7 dhs-8 nssp-60 ZC506.1 C18D11.1 fce-2 F48F5.8 nrfl-1
tsct-1 asb-2 dhc-1 fat-2 eef-1B.1 aco-2 pbs-6 C02F5.12 clc-2 vav-1 tlp-1 nhr-178 swsn-1 egl-3 fkb-5 C07H6.9 sap-140 R05D7.2 F47D12.9 zer-1 T24C4.5 D1044.6 tba-4 M01E5.3 lis-1
ipla-2 T03F6.10 F15G9.5 tctn-1 rpl-18A mig-17 cyc-2.1 enol-1 T04D3.5 C43G2.3 nsf-1 copb-2 ife-2 hlh-30 rbc-1 R13D11.4 sax-1 tmem-24 R11G1.2 ubql-1 sym-4 pdi-3 flcn-1 K05C4.7 gsp-2
ccdc-47 allo-1 mtm-3 unc-115 gcy-9 aco-1 F58D5.5 ubc-12 rbm-3.2 rbm-3.1 dhs-17 M02D8.3 seip-1 idh-2 C34F6.7 C34F6.5 soap-1 mtig-1 nhr-40 arrd-19 F35F10.1 srg-26 mai-2 cbp-1 B0546.4
arrd-1 R04A9.3 R05D7.1 lir-2 W09B6.4 acer-1 utx-1 calm-1 unc-89 gyf-1 gar-2 obr-4 atf-4 T04C10.11 cash-1 tsp-12 pigs-1 copg-1 rpl-22 ify-1 T02E9.5 abhd-5.2 unc-108 T04D3.8 Y55B1AR.2
F17C11.4 oga-1 C44C10.11 set-21 rpl-7A got-2.2 tag-115 rpl-12 lin-54 R102.11 arrd-22 unc-60 F53E2.2 C09E7.7 C02B10.3 oig-5 hsp-6 C37H5.5 grk-1 cup-14 lec-4 snpc-3.4 pqn-20 T22E5.6 rplp-2.1
etfm-1 C02F12.8 hecw-1 elmd-1 myrf-1 Y11D7A.7 C46C2.2 eat-16 aldo-1 vps-36 mcm-7 hpo-18 figl-1 apt-9 wac-1.1 lbp-9 ctbp-1 lin-23 czw-1 F20D12.12 cfim-2 K07E3.1 Y25C1A.8 gex-2 smk-1
cebp-1 H05C05.4 H05C05.1 pyk-1 lin-9 rnf-145 C14B9.3 apr-1 K04G2.7 phb-2 C01C4.3 tbb-2 C33C12.1 F40F4.7 C38H2.2 gmap-1 cwf-19L2 unc-7 magu-3 F21C10.7 rab-14 nipi-3 arf-1 K02F2.5 F32B4.5
phm-2 smcl-1 wwp-1 lec-3 icd-2 spig-12 F33D11.17 unc-76 C14A11.5 zip-9 F44F4.10 F17C11.26 ttr-54 spcs-3 K12H4.6 K12H4.5 K12H4.3 mab-10 mab-3 hat-1 M03C11.3 F46H5.5 let-418 snt-2 rps-29
zip-11 F18H3.1 spat-3 rps-19 rpl-7 rab-11.1 hsr-9 rocf-1 pqn-71 F32D8.7 pfk-1.1 mob-3 Y56A3A.7 F45F2.10 clp-4 rps-15A rps-2 polh-1 F53A3.7 C49H3.12 bra-1 hel-1 acl-12 C26D10.4 pqn-70
aak-2 T14B1.1 C36B1.9 tsp-9 maa-1 fkb-3 tpan-1 Y44A6D.1 C18D11.3 C13F10.1 wrt-3 vps-39 dapk-1 F27C1.4 W09G10.9 W06D4.3 rps-3A ifet-1 C03A3.2 memb-1 C52B9.4 nmy-2 T22C1.1 siah-1 F19C6.2
tatn-1 fum-1 spe-15 otub-1 C25D7.9 C25D7.10 F53B1.9 wdr-83 nas-10 zak-1 ztf-13 spig-18 bath-40 let-413 nhr-58 unc-75 ubc-6 atp-3 aka-1 F33H2.8 F33H2.3 F27C1.2 F48F7.6 nucb-1 T26A8.4
pdtf-1 rps-24 rga-1 aars-1 T07A9.14 sel-10 dhhc-10 fip-4 inpp-1 arrd-18 D1046.2 cgp-1 tir-1 ugt-18 sdc-1 ZC443.4 hrg-13 ltd-1 pck-1 clec-9 prmn-1 pde-6 Y95B8A.6 H18N23.2 F08B12.11
tbx-2 dyn-1 ZC8.6 pccb-1 C26B9.3 C25A11.2 gid-2 tba-7 kin-19 ZK1128.7 sec-61.G F32D8.13 taf-11.1 C44B11.6 gei-4 tbc-1 flwr-1 unc-85 F25E5.9 F25E5.16 F08G2.5 mek-1 bcat-1 snx-1 eif-2Bgamma
ndrr-2 T23C6.4 C47E12.13 slrp-1 exoc-8 Y105E8B.7 T22B7.22 ras-2 calu-1 F25H9.2 sgn-1 M04B2.7 F17A9.4 mec-12 sre-13 fau-1 rpl-39 C26F1.3 spe-45 rps-23 rme-4 pdl-1 paf-2 dpm-3 T11G6.4
